hsa-miR-548at-5p
Homo sapiens, DIANA-TarBase v9

Targets supported by HITS-CLIP (41):
- PKD2 (polycystin 2, transient receptor potential cation channel)
- FAR1 (fatty acyl-CoA reductase 1)
- PRKACB (protein kinase cAMP-activated catalytic subunit beta)
- ANKHD1-EIF4EBP3 (ANKHD1-EIF4EBP3 readthrough)
- HIF1A (hypoxia inducible factor 1 subunit alpha)
- DNAJC1 (DnaJ heat shock protein family (Hsp40) member C1)
- TCEAL9 (transcription elongation factor A like 9)
- SLC35B1 (solute carrier family 35 member B1)
- FBXO33 (F-box protein 33)
- YWHAG (tyrosine 3-monooxygenase/tryptophan 5-monooxygenase activation protein gamma)
- RC3H2 (ring finger and CCCH-type domains 2)
- YWHAB (tyrosine 3-monooxygenase/tryptophan 5-monooxygenase activation protein beta)
- RAB6A (RAB6A, member RAS oncogene family)
- AGFG1 (ArfGAP with FG repeats 1)
- WASF1 (WASP family member 1)
- SUSD6 (sushi domain containing 6)
- RPAP3 (RNA polymerase II associated protein 3)
- DOCK1 (dedicator of cytokinesis 1)
- ZBTB18 (zinc finger and BTB domain containing 18)
- MTMR10 (myotubularin related protein 10)
- WDR3 (WD repeat domain 3)
- ZNF148 (zinc finger protein 148)
- FAM135A (family with sequence similarity 135 member A)
- HAUS3 (HAUS augmin like complex subunit 3)
- ANKHD1 (ankyrin repeat and KH domain containing 1)
- RBM39 (RNA binding motif protein 39)
- EPS8 (EGFR pathway substrate 8, signaling adaptor)
- RHOB (ras homolog family member B)
- KRIT1 (KRIT1 ankyrin repeat containing)
- ENSG00000290263
- YWHAH (tyrosine 3-monooxygenase/tryptophan 5-monooxygenase activation protein eta)
- PSD3 (pleckstrin and Sec7 domain containing 3)
- KCNJ3 (potassium inwardly rectifying channel subfamily J member 3)
- SERBP1 (SERPINE1 mRNA binding protein 1)
- CDH2 (cadherin 2)
- CNTN1 (contactin 1)
- PURB (purine rich element binding protein B)
- HSD17B12 (hydroxysteroid 17-beta dehydrogenase 12)
- INTS1 (integrator complex subunit 1)
- NBAS (NBAS subunit of NRZ tethering complex)
- NOMO2 (NODAL modulator 2)
